microRNA set: organelle membrane (GO:0031090)
Species: Mus musculus
Database: miEAA, GO Annotations indirect mature

microRNAs (52):
mmu-miR-501-3p, mmu-miR-340-5p, mmu-miR-1190, mmu-miR-185-5p, mmu-miR-3063-3p, mmu-miR-26a-5p, mmu-miR-362-3p, mmu-miR-19b-3p, mmu-miR-466i-3p, mmu-let-7b-5p, mmu-miR-741-3p, mmu-miR-24-3p, mmu-miR-190a-5p, mmu-miR-129-5p, mmu-miR-136-5p, mmu-miR-3067-5p, mmu-miR-3078-5p, mmu-miR-882, mmu-miR-3074-2-3p, mmu-miR-466h-3p, mmu-miR-706, mmu-miR-7b-5p, mmu-miR-541-5p, mmu-miR-1958, mmu-miR-466f-3p,
mmu-miR-3076-3p, mmu-miR-3473a, mmu-miR-669c-5p, mmu-miR-377-3p, mmu-miR-342-3p, mmu-miR-758-3p, mmu-miR-712-5p, mmu-miR-466m-3p, mmu-miR-425-5p, mmu-miR-133a-3p, mmu-miR-3102-3p, mmu-miR-301b-3p, mmu-miR-201-5p, mmu-miR-1912-3p, mmu-miR-1942, mmu-miR-30e-5p, mmu-miR-500-3p, mmu-miR-1903, mmu-miR-669o-5p, mmu-miR-466o-3p, mmu-miR-3072-3p, mmu-miR-223-3p, mmu-miR-329-3p, mmu-miR-763, mmu-miR-703,
mmu-miR-9-5p, mmu-miR-5113
